Phenotype: RNA accumulation: decreased rate
Species: Saccharomyces cerevisiae S288C
Database: Saccharomyces Genome Database phenotype annotations
Description: Abundance of a specified RNA or class of RNAs.

Genes whose perturbation gives this phenotype (1):
- RNT1 (ribonuclease III): null, classical genetics PMID:10508172
